# LINC02487

Organism: Homo sapiens
Source: Enrichr library lncHUB lncRNA Co-Expression
Set type: genes whose expression correlates most with the named gene across public RNA-seq samples
Resource: https://amp.pharm.mssm.edu/lnchub/

Genes (100):
TMPRSS11F, MAB21L4, PLEKHM1, RNF223, GBP6, CLDN17, ANKRD31, CXCR2, KRT4, PTK6, TMPRSS11D, MAL, CIMAP2, CLCA4, CSTB, TTC9, NCCRP1, PRSS27, MUC22, CSTA, PGLYRP3, TGM3, IL1RN, SERPINB2, SPRR3,
PPL, SBSN, BARX2, TICAM1, TGM1, IL36A, GRHL1, C6orf132, ZNF750, C15orf62, ACER1, FAM25G, MAP3K9, TMPRSS11B, ZNF185, RAET1E, DYNAP, CRNN, SERPINB10, DENND2C, GRPEL2, TGM5, RNASE7, NIBAN2, SULT2B1,
SPINK7, USP6NL, SPRR2B, RNF222, SLURP1, RNF225, KLK13, PADI1, KRT78, CYSRT1, TMPRSS11A, PLEKHN1, YOD1, TMEM154, A2ML1, SPRR2D, DSC2, RAET1L, TMEM40, ALOX12, SCEL, PITX1, CRCT1, FAM25A, KRT13,
SPINK5, SPRR2A, NLRX1, MXD1, ANXA1, SERPINB1, TMPRSS11E, SPRR1A, USH1G, IVL, FUT6, CNFN, CAPN14, EVPL, ENDOU, S100A14, CRYBG2, EMP1, RHCG, MAB21L3, TTC22, PKP3, TCP11L2, VSIG10L, MUC21
